Phenotype: cardiac muscle myoblast
Species: Danio rerio
Database: ZFIN single-gene phenotypes, by affected structure or process
Description: A precursor cell destined to differentiate into cardiac myocytes.
Identifier: ZFA:0009234
Parent terms: is a myoblast
Aspect: zebrafish anatomy

Genes whose perturbation gives this phenotype (4):
- nkx2-5 (NK2 homeobox 5): (cell population proliferation disrupted) nkx2.5<vu179/vu179>; fb7Tg ZDB-PUB-180124-10
- pbx4 (pre-B-cell leukemia transcription factor 4): (cell population proliferation increased occurrence) pbx4<b557/b557> ZDB-PUB-200226-3; (decreased amount) pbx4<b557/b557> ZDB-PUB-200226-3; (decreased amount) fb7Tg + MO2-pbx4 + MO3-pbx4 ZDB-PUB-200226-3
- bag3 (BAG cochaperone 3): (mitochondrion swollen) bag3<xu083/xu083> ZDB-PUB-220429-14; (decreased amount) bag3<xu083/xu083> ZDB-PUB-220429-14
- slc8a1a (solute carrier family 8 member 1a): (decreased amount) zf209Tg + MO2-slc8a1a ZDB-PUB-200711-10; (increased amount) slc8a1a<zf3602/zf3602> ZDB-PUB-200711-10
